# deformed nails

Organism: Mus musculus
Source: Mouse Genome Informatics, Mammalian Phenotype annotations of single-gene genotypes

atypical shape or size of the nails

Genes whose perturbation gives this phenotype (10):
- Dsg4 (desmoglein 4): Dsg4<lah-J>/Dsg4<lah-J> PMID:10839719
- En1 (engrailed 1): En1<tm4(en)Alj>/En1<tm4(en)Alj> PMID:9778510; En1<tm5(en)Alj>/En1<tm5(en)Alj> PMID:9778510; En1<tm1Alj>/En1<tm1Alj> PMID:12832534; 1 more
- Foxn1 (forkhead box N1): Foxn1<nu>/Foxn1<nu> PMID:15610506; Foxn1<nu>/Foxn1<nu> PMID:21387539
- Hoxc13 (homeobox C13): Hoxc13<tm1Mrc>/Hoxc13<tm1Mrc> PMID:9420327; Hoxc13<tm2Mrc>/Hoxc13<tm2Mrc> PMID:9420327; Hoxc13<tm3Mrc>/Hoxc13<tm3Mrc> PMID:9789037; 1 more
- Hr (Hr, lysine demethylase and nuclear receptor corepressor): Hr<hr>/Hr<hr>; Hr<m1Enu>/Hr<m1Enu> PMID:16455232; Hr<rh>/Hr<rh>
- Lrp4 (low density lipoprotein receptor-related protein 4): Lrp4<dan>/Lrp4<dan> PMID:16517118; Lrp4<mdig>/Lrp4<mdig> PMID:16517118
- Msx2 (msh homeobox 2): Msx2<tm1Rilm>/Msx2<tm1Rilm> PMID:21387539
- Pstpip2 (proline-serine-threonine phosphatase-interacting protein 2): Pstpip2<cmo>/Pstpip2<cmo> PMID:16122996
- Tal (talipes): Tal/Tal<+>; Tal/Tal
- Ttc7 (tetratricopeptide repeat domain 7): Ttc7<fsn>/Ttc7<fsn> PMID:7650236

Identifier: MP:0000580
Parent terms: is a abnormal nail morphology
